Organism: Homo sapiens
Source: Harmonizome dataset DGIdb Drug Targets 2026
Set type: drug
Association: protein-drug associations by data aggregation and curation
Measurement: association by data aggregation

Genes (15):
- SLC17A3 (solute carrier family 17 member 3)
- SLC12A4 (solute carrier family 12 member 4)
- SLC12A5 (solute carrier family 12 member 5)
- ADD1 (adducin 1)
- SLC12A2 (solute carrier family 12 member 2)
- SLC12A1 (solute carrier family 12 member 1)
- SCNN1G (sodium channel epithelial 1 subunit gamma)
- GNB3 (G protein subunit beta 3)
- SLC12A3 (solute carrier family 12 member 3)
- GPR35 (G protein-coupled receptor 35)
- ACE (angiotensin I converting enzyme)
- MAPK1 (mitogen-activated protein kinase 1)
- KDM4E (lysine demethylase 4E)
- HSD17B10 (hydroxysteroid 17-beta dehydrogenase 10)
- NFE2L2 (NFE2 like bZIP transcription factor 2)

Gene list: BUMETANIDE
A member of the class of benzoic acids that is 4-phenoxybenzoic acid in which the hydrogens ortho to the phenoxy group are substituted by butylamino and sulfamoyl groups. Bumetanide is a diuretic, and is used for treatment of oedema associated with congestive heart failure, hepatic and renal disease. (Chemical Entities of Biological Interest Ontology, CHEBI_3213)
Link: https://dgidb.org/results?searchType=drug&searchTerms=BUMETANIDE
